Organism: Homo sapiens
Source: Harmonizome dataset GO Molecular Function Annotations
Set type: molecular function
Association: gene-molecular function associations from curated gene annotations
Measurement: association by literature curation

Genes (8):
- SLC25A42 (solute carrier family 25 member 42)
- SLC25A17 (solute carrier family 25 member 17)
- SLC28A3 (solute carrier family 28 member 3)
- SLC35B2 (solute carrier family 35 member B2)
- SLC25A24 (solute carrier family 25 member 24)
- SLC28A2 (solute carrier family 28 member 2)
- SLC25A26 (solute carrier family 25 member 26)
- SLC25A6 (solute carrier family 25 member 6)

Set: purine nucleoside transmembrane transporter activity
Catalysis of the transfer of a purine nucleoside, a purine base covalently bonded to a ribose or deoxyribose sugar, from one side of a membrane to the other. (Gene Ontology, GO_0015211)
Link: http://amigo.geneontology.org/amigo/term/GO:0015211
